Organism: Schizosaccharomyces pombe
Source: PomBase single-locus phenotype annotations

Genes whose perturbation gives this phenotype (2):
- sen1 (helicase Sen1): sen1delta (deletion, transcript expression level) PMID:31294478
- dis3 (3'-5' exoribonuclease subunit Dis3): dis3+ (wild_type, Knockdown, transcript expression level) PMID:31294478

Phenotype: normal mature 5S rRNA level
A cell phenotype observed in the vegetative growth phase of the life cycle in which the amount of 5S ribosomal RNA measured in a cell is normal (i.e. indistinguishable from wild type).
Identifier: FYPO:0007013
Synonyms: normal mature 5S rRNA level during vegetative growth; normal mature 5S rRNA transcript level
Parent terms: is a normal rRNA or precursor level
